cyclin binding
Schizosaccharomyces pombe, Gene Ontology annotations

Binding to cyclins, proteins whose levels in a cell varies markedly during the cell cycle, rising steadily until mitosis, then falling abruptly to zero. As cyclins reach a threshold level, they are thought to drive cells into G2 phase and thus to mitosis.

Identifier: GO:0030332
Parent terms: is a protein binding
Aspect: molecular function
Evidence codes: IBA biological aspect of ancestor

Genes annotated directly (1):
- ipa1 (mRNA processing protein): enables, IBA
